Organism: Rattus norvegicus
Source: miEAA, GO Annotations indirect mature

microRNAs (29):
rno-let-7d-5p, rno-miR-1-3p, rno-miR-107-3p, rno-miR-10b-5p, rno-miR-122-5p, rno-miR-124-3p, rno-miR-132-3p, rno-miR-134-5p, rno-miR-138-5p, rno-miR-140-5p, rno-miR-145-5p, rno-miR-181d-3p, rno-miR-19b-3p, rno-miR-200a-3p, rno-miR-200b-3p, rno-miR-200c-3p, rno-miR-206-3p, rno-miR-212-3p, rno-miR-214-3p, rno-miR-23b-5p, rno-miR-29b-3p, rno-miR-30a-5p, rno-miR-320-3p, rno-miR-34a-5p, rno-miR-376b-5p,
rno-miR-378a-3p, rno-miR-429, rno-miR-93-5p, rno-miR-9a-5p

microRNA set: response to nutrient levels (GO:0031667)
